microRNA set: GO0048102 autophagic cell death
Species: Homo sapiens
Database: miEAA, miRWalk GO mature

microRNAs (32):
- hsa-miR-1-3p
- hsa-miR-122-5p
- hsa-miR-1227-3p
- hsa-miR-124-3p
- hsa-miR-125b-5p
- hsa-miR-1260b
- hsa-miR-129-5p
- hsa-miR-130b-3p
- hsa-miR-145-5p
- hsa-miR-148a-3p
- hsa-miR-155-5p
- hsa-miR-16-5p
- hsa-miR-181a-5p
- hsa-miR-190a-5p
- hsa-miR-192-5p
- hsa-miR-196a-5p
- hsa-miR-215-5p
- hsa-miR-218-5p
- hsa-miR-221-3p
- hsa-miR-222-3p
- hsa-miR-24-3p
- hsa-miR-26a-5p
- hsa-miR-26b-5p
- hsa-miR-296-5p
- hsa-miR-30a-5p
- hsa-miR-331-3p
- hsa-miR-335-5p
- hsa-miR-378a-3p
- hsa-miR-484
- hsa-miR-615-3p
- hsa-miR-93-5p
- hsa-miR-98-5p
